GO term: mitochondrial ribosome binding
Species: Drosophila melanogaster
Database: Gene Ontology annotations
Description: Binding to a mitochondrial ribosome.
Identifier: GO:0097177
Parent terms: is a ribosome binding
Child terms with annotated genes: mitochondrial large ribosomal subunit binding (2)
Aspect: molecular function
Evidence codes: IBA biological aspect of ancestor; ISS sequence or structural similarity

Genes annotated directly (3):
- CG13126 (uncharacterized protein): enables, ISS
- CG4957 (uncharacterized protein): enables, ISS
- waw (waclaw): enables, ISS; IBA

Further genes annotated to more specific terms (2):
- CG10628 (uncharacterized protein)
- CG9166 (uncharacterized protein)
